GO term: maturation of LSU-rRNA
Species: Schizosaccharomyces pombe
Database: Gene Ontology annotations
Description: Any process involved in the maturation of a precursor Large SubUnit (LSU) ribosomal RNA (rRNA) molecule into a mature LSU-rRNA molecule.
Identifier: GO:0000470
Parent terms: is a rRNA processing; part of ribosomal large subunit biogenesis
Child terms with annotated genes: maturation of LSU-rRNA from tricistronic rRNA transcript (SSU-rRNA, 5.8S rRNA, LSU-rRNA) (26)
Aspect: biological process
Evidence codes: IBA biological aspect of ancestor; IEA electronic annotation

Genes annotated directly (1):
- rpf2 (Brix domain-containing protein Rpf2): involved in, IEA

Genes annotated directly: involved in, IBA (8):
- trm112 (methyltransferase complex regulatory subunit Trm112)
- mrh5 (RNA helicase)
- rpf1 (Brix domain-containing protein Rpf1)
- tif6 (translation initiation factor-like ribosome biogenesis protein)
- nop2 (RNA methyltransferase Nop2)
- rpl8 (60S ribosomal protein eL8)
- spb4 (ATP-dependent RNA helicase Spb4)
- las1 (rixosome complex/ Las1 complex endonuclease Las1)

Further genes annotated to more specific terms (23):
- bcd1 (snoRNA biogenesis protein)
- dbp10 (ATP-dependent RNA helicase Dbp10)
- dhp1 (5'-3' exoribonuclease Dhp1)
- din1 (RNA NAD-cap (NAD-forming) hydrolase/RNA pyrophosphohydrolase Din1)
- erb1 (WD repeat/BOP1NT protein)
- grc3 (polynucleotide kinase Grc3)
- has1 (ATP-dependent RNA helicase Has1)
- hit1 (HIT zinc finger domain-containing protein)
- mak16 (nuclear HMG-like acidic protein Mak16)
- nop12 (RNA-binding protein Nop12)
- nsa2 (ribosome biogenesis protein nsa2)
- ppp1 (pescadillo-family ribosome biogenesis protein)
- rlp7 (ribosome biogenesis protein rlp7)
- rpl35 (60S ribosomal protein L35)
- rpl3702 (60S ribosomal protein eL37)
- rpl3703 (60S ribosomal protein eL37)
- rrp15 (rRNA processing protein Rrp15)
- skb15 (p21-activated protein kinase inhibitor Skb15)
- spb1 (rRNA methyltransferase Spb1)
- SPOM_SPAC1B9.03C (ribosome biogenesis protein)
- tsr2 (rRNA processing protein Tsr2)
- urb1 (ribosome biogenesis protein Urb1)
- ytm1 (ribosome biogenesis protein Ytm1)
